GO0016199 axon midline choice point recognition
Homo sapiens, miEAA, miRWalk GO mature

microRNAs (28):
- hsa-miR-222-3p
- hsa-miR-130a-3p
- hsa-miR-500a-5p
- hsa-miR-106a-5p
- hsa-miR-1260b
- hsa-miR-217-5p
- hsa-miR-101-3p
- hsa-miR-3620-3p
- hsa-miR-423-3p
- hsa-miR-328-3p
- hsa-miR-196a-5p
- hsa-miR-26b-5p
- hsa-let-7a-5p
- hsa-miR-124-3p
- hsa-miR-532-3p
- hsa-miR-106b-5p
- hsa-miR-484
- hsa-miR-20a-5p
- hsa-miR-16-5p
- hsa-miR-15a-5p
- hsa-miR-17-5p
- hsa-let-7d-5p
- hsa-miR-520c-3p
- hsa-miR-145-5p
- hsa-miR-148b-3p
- hsa-miR-25-3p
- hsa-miR-342-5p
- hsa-miR-590-3p
